NF-YC9 (AT1G08970)
Arabidopsis thaliana, AGRIS AtRegNet

Confirmed direct targets, PMID 25533953 (1):
4CL1
